Organism: Homo sapiens
Source: Enrichr library Enrichr Users Contributed Lists 2020
Set type: gene lists contributed by users
Resource: https://maayanlab.cloud/Enrichr

Genes (120):
- ABI3BP (ABI family member 3 binding protein)
- ACAN (aggrecan)
- ACTG2 (actin gamma 2, smooth muscle)
- APCDD1 (APC down-regulated 1)
- AREG (amphiregulin)
- ASCL1 (achaete-scute family bHLH transcription factor 1)
- ASPN (asporin)
- BGN (biglycan)
- CALCA (calcitonin related polypeptide alpha)
- CASQ2 (calsequestrin 2)
- CCDC80 (coiled-coil domain containing 80)
- CD226 (CD226 molecule)
- CD34 (CD34 molecule)
- CDC50B (cell division cycle 50 P4-ATPase accessory subunit B)
- CDHR1 (cadherin related family member 1)
- CGREF1 (cell growth regulator with EF-hand domain 1)
- CKM (creatine kinase, M-type)
- CLDN23 (claudin 23)
- COL1A1 (collagen type I alpha 1 chain)
- COL2A1 (collagen type II alpha 1 chain)
- COL6A3 (collagen type VI alpha 3 chain)
- COLEC12 (collectin subfamily member 12)
- COMP (cartilage oligomeric matrix protein)
- CRLF1 (cytokine receptor like factor 1)
- CST6 (cystatin E/M)
- DACH1 (dachshund family transcription factor 1)
- DCN (decorin)
- DHRS7C (dehydrogenase/reductase 7C)
- DPT (dermatopontin)
- DPYS (dihydropyrimidinase)
- ERBB4 (erb-b2 receptor tyrosine kinase 4)
- EREG (epiregulin)
- EXTL3 (exostosin like glycosyltransferase 3)
- FAM25A (family with sequence similarity 25 member A)
- FAM25C (family with sequence similarity 25 member C)
- FAM25G (family with sequence similarity 25 member G)
- FBLN5 (fibulin 5)
- FMO1 (flavin containing dimethylaniline monoxygenase 1)
- FMOD (fibromodulin)
- FOSL1 (FOS like 1, AP-1 transcription factor subunit)
- FOXQ1 (forkhead box Q1)
- FREM1 (FRAS1 related extracellular matrix 1)
- GLDN (gliomedin)
- GLIS3 (GLIS family zinc finger 3)
- GNAT2 (G protein subunit alpha transducin 2)
- GREM1 (gremlin 1, DAN family BMP antagonist)
- HMGA2 (high mobility group AT-hook 2)
- HSPA1B (heat shock protein family A (Hsp70) member 1B)
- HTR1B (5-hydroxytryptamine receptor 1B)
- HTR2C (5-hydroxytryptamine receptor 2C)
- IGFBP5 (insulin like growth factor binding protein 5)
- IL33R (interleukin 33 receptor)
- IL5 (interleukin 5)
- ILDR2 (immunoglobulin like domain containing receptor 2)
- INHBA (inhibin subunit beta A)
- ISLR (immunoglobulin superfamily containing leucine rich repeat)
- KCNG1 (potassium voltage-gated channel modifier subfamily G member 1)
- KCNK10 (potassium two pore domain channel subfamily K member 10)
- LGALS4 (galectin 4)
- LMX1A (LIM homeobox transcription factor 1 alpha)
- LOX (lysyl oxidase)
- LRRC10B (leucine rich repeat containing 10B)
- LUM (lumican)
- MAB21L2 (mab-21 like 2)
- MAP2 (microtubule associated protein 2)
- MGP (matrix Gla protein)
- MMRN1 (multimerin 1)
- MYOM2 (myomesin 2)
- NFIX (nuclear factor I X)
- NOS2 (nitric oxide synthase 2)
- NPPA (natriuretic peptide A)
- NPPB (natriuretic peptide B)
- NR2F2 (nuclear receptor subfamily 2 group F member 2)
- NRN1 (neuritin 1)
- NUPR1 (nuclear protein 1, transcriptional regulator)
- OGN (osteoglycin)
- OTOR (otoraplin)
- OTX1 (orthodenticle homeobox 1)
- PAX3 (paired box 3)
- PAX6 (paired box 6)
- PCOLCE2 (procollagen C-endopeptidase enhancer 2)
- PENK (proenkephalin)
- PKP1 (plakophilin 1)
- PLA2G12B (phospholipase A2 group XIIB)
- PLAGL1 (PLAG1 like zinc finger 1)
- PLAUR (plasminogen activator, urokinase receptor)
- PRELP (proline and arginine rich end leucine rich repeat protein)
- PTGS2 (prostaglandin-endoperoxide synthase 2)
- RARRES1 (retinoic acid receptor responder 1)
- RASSF2 (Ras association domain family member 2)
- RFX4 (regulatory factor X4)
- RSPO2 (R-spondin 2)
- RSPO3 (R-spondin 3)
- RXFP3 (relaxin family peptide receptor 3)
- S100A5 (S100 calcium binding protein A5)
- SAMD5 (sterile alpha motif domain containing 5)
- SFRP2 (secreted frizzled related protein 2)
- SIX3 (SIX homeobox 3)
- SIX6 (SIX homeobox 6)
- SLN (sarcolipin)
- SRXN1 (sulfiredoxin 1)
- STMN4 (stathmin 4)
- SULF1 (sulfatase 1)
- TFAP2B (transcription factor AP-2 beta)
- THBS2 (thrombospondin 2)
- TM4SF1 (transmembrane 4 L six family member 1)
- TMEM132C (transmembrane protein 132C)
- UGT1A1 (UDP glucuronosyltransferase family 1 member A1)
- USH1G (USH1 protein network component sans)
- VEGFD (vascular endothelial growth factor D)
- VIT (vitrin)
- WLS (Wnt ligand secretion mediator)
- WNT1 (Wnt family member 1)
- WNT2B (Wnt family member 2B)
- WNT3A (Wnt family member 3A)
- WNT8B (Wnt family member 8B)
- ZFHX4 (zinc finger homeobox 4)
- ZIC1 (Zic family zinc finger 1)
- ZIC4 (Zic family zinc finger 4)
- ZNF503 (zinc finger protein 503)

Gene list: Cardiomyocite Maturation
